Organism: Homo sapiens
Source: GTRD 20.06 (part 5 of 5)
Method: at least one ChIP-seq meta-cluster of the factor in the promoter, -1000 to +100 bp from the transcription start site

Bound genes, continued:
ARAP1 ENSG00000272523 ENSG00000256725 OCIAD1 PRMT1 AC009336.1 RGS12 AQP4-AS1 LGALS16 ZNF236 KIF14 MYL6 PIGG RBM27-POU4F3 NEK10 CYP39A1 HILPDA-AS1 ABTB3 TOM1L2 ESPN FAM107B WDPCP ENSG00000132204 ENSG00000280365 DLL1
ORC2 ZNF805 RAB38 ROM1 ZC3H10 SNPH LYRM7 DNAAF9 PACRG LNX2 ACRBP HDAC7 MIR211 ATP6V0A1 ENSG00000224311 PFKP-DT PARVB CORO1C CCSER1 ENSG00000256972 DYRK2 ZNF691 AC131254.2 IFT80 ENSG00000263620
TDRKH-AS1 NUDT16L2P AGPAT4 RN7SKP126 QRSL1 ENSG00000253688 LINC01831 AC015923.1 NQO1 AL358472.4 FCF1 KC877392.1 SEC62 EXT1 SLC38A2 DNAJC24 PPL KCTD3 GALNT10 ADCY10 AC100807.2 ENSG00000280303 ENSG00000254348 CYB5R4 ENSG00000202360
FBXL9P SMIM7 AC105137.2 ABCB5 LONRF1 AKR1E2 ZFP36L2 AC098934.4 MMS22L RABIF STOML2 ADAMTS9-AS1 IGLV1-47 AC009118.2 Z83851.1 SGO2 NUAK2 ENSG00000230165 RND3 EHD4-AS1 ENSG00000215881 ENSG00000252888 TRA2A PPTC7 SLC30A7
ENSG00000205433 ENSG00000255790 SORBS3 LYPD6B NUP88 TMEM145 UBE2A SNRPG SNORD118 ENSG00000228437 RALB ENTREP2 TAF4 RAB8B SLC25A36 RAPGEFL1 OR13G1 OSTM1 CSNK2A1 PDIA3 ENSG00000223745 ENSG00000235911 LINC02015 PPFIA3 UNC5B
FAM114A1 RPS12 TRPM7 PLEKHG4B GIPC2 RNA5SP434 TMEM147-AS1 H1-3 SNORD84 C19orf38 TP53I11 SMG9 HELQ BDNF-AS AC068675.1 CRISP1 RPL12P46 CD81 C2orf15 GALT ITGB5 FXYD7 ZC2HC1A SPINT2 CCNQ
AL035427.1 ELK1 SCFD2 ODF4 NBEA GPHRB CRYBA2 AP001178.1 SEC61A1 CEP112 CA14 S100A1 CPNE1 ENSG00000234695 PRDX5 PRSS16 LOC105372165 USP35 ELL2 FAAP24 GPM6A PXN-AS1 AC021188.1 KLK13 ENSG00000231920
PUM1 GNE AC128687.2 PRKACB MARCHF9 LBX2-AS1 RANBP1 ZSWIM1 MANBA KCNV1 ENSG00000228201 ARID3C ARMC6 FRRS1 ENSG00000260184 MTRFR FAM87A ENSG00000236053 PIGA AFG1L ENSG00000266149 PPRC1 TRIM67 HS2ST1 LRRC9
AL512357.1 FUOM LINC00462 TNFRSF6B EPB41L4A MIR4733HG NOTCH4 INO80D CXXC1 FER PUS1 ENSG00000251670 TRIM47 POLE3 DCLRE1B AXL GRIK4 NRM FRMD5 WDR1 PSMC3 UBA1 TMEM78 HOMER2 MFN2
TSEN54 POLR2I EIF4E WNT1 AMDHD2 PPP3CB-AS1 DENND3 NCOA7-AS1 C17orf67 ENSG00000213904 FXR1 BTBD1 ENSG00000253320 TFE3 AC040977.1 RPS14 ENSG00000258658 KIF20B MAML1 LINC02851 ENSG00000264772 ENSG00000279586 TRAPPC11 MON1B ALDH9A1
LINC00682 CCNH LOC124900493 TLCD3B AP000864.1 BCAR1 CUTC ATP5IF1 LLPH-DT OGT BLZF1 PIK3CD-AS2 ABCA5 SWAP70 NCAPH2 TAB1 OR10G3 SDHAF1 TAMM41 GLIS2-AS1 PCNX1 RFWD3 SIL1 COBLL1 APIP
AC024451.4 TEN1 LINC01816 ZNF320 RO60 CCDC3 ENSG00000178882 ENSG00000270591 SEH1L CBLN1 FBXO31 BEX5 CYP26A1 LINC01972 RBPJ ENSG00000188086 NKTR DZIP1 POU2F1 ATOSA LOC124904242 NDUFC2 AC112187.3 MRPL20-AS1 ECT2
IMP4 PTPRD-DT KIF3B MTMR14 LFNG AL133396.2 CIMIP2B SNORA70D TRMT10C ATXN3 SYT17 SMAD3 AC012409.1 ELF2 MAMSTR TUBD1 KCTD10 ENSG00000235361 ZNF670-ZNF695 SMARCD2 PPM1N ATE1 ENSG00000271495 RBBP9 STPG2
MIR3180-4 CACNG3 AGK-DT RCOR1 RAB29 SARAF ENSG00000227775 AC005486.1 AL022310.1 BLMH GALNT15 AC025437.4 BFSP2 PFDN4 ATAD1 TLDC2 SENP3 RNF180 RPL39 ENSG00000254854 FAM161A SNUPN ENSG00000277460 LOC124905951 ENSG00000256464
ENSG00000201395 THAP6 AC114808.1 NSL1 SBK2 ZNG1F CASD1 PLEKHJ1 ATG9A RAB24 THBS3 TMEM161A KCTD11 ZNF337 FOXJ1 AKT1 AP1M1 FANK1 RPS4XP16 FBF1 PTPRA RASA2 SLC9A1 STT3B UGGT1
COX17 ACOT2 SPSB1 ENSG00000258773 ENSG00000276179 STT3A-AS1 MYBBP1A UBL5 FAM111B LOC100506235 TNFRSF12A LINC02432 DENND2B TBC1D22B ENSG00000280571 CAPN1-AS1 NFE2 PTPN9 PLEKHO2 GGN ARHGAP15 PPP4R3A LGMN ENSG00000251521 DNAI7
LINC01359 RNF169 TMEM50B WTAPP1 IVNS1ABP PDYN-AS1 ZNF446 MIR34B TMEM87A FAM120AOS PHC2 ENSG00000272273 TTLL5 STXBP3 ENSG00000234770 DTWD2 AC245884.8 EYA4 ZNF256 LINC02882 INTS2 ENSG00000260658 NDUFB9 CHMP1B ZNF780B
DUSP12 C21orf91 ZNF542P H2AC16 ALDOC SVBP ENSG00000275613 CPEB1-AS1 ZNF487 WDR87 EIF4H PPM1E DGKE PPP1R9B CNDP2 HMGB3P3 FABP5P3 ATP8B1-AS1 MIR6774 LGI3 ENTPD3 TRAV8-3 ENSG00000225039 ANAPC1 ZRANB2-DT
UBE2D3 SIN3A COL6A2 SEC31A NME1 DNAH6 RN7SL229P DYNLL1 IRF2BPL DZANK1 XYLT1 LNCATV LRBA LINC02172 ANKRD22 TMEM200C HSD17B2 ENSG00000279152 SLFN5 SPAG9 RNU5A-2P SMCR8 RAB35 ENSG00000228687 ZNF718
ARTN OTOP3 NKAPD1 EFS SEPSECS MEGF8 FNDC5 MASTL ENSG00000264668 CMTM7 AC243967.3 TFG C12orf42-AS1 SLC9B2 VOPP1 ENSG00000243300 ZNF101 TANGO6 KHDRBS2 FUCA1 CA5BP1 ARHGAP31 TMEM117 CCDC43 RUFY3
HENMT1 PGAM1 RNU6-145P DTHD1 AL049552.1 LOC124902013 SPIRE1 TES SEC24A SMG1P1 TJP2 TSPO PAIP2 STRADB TIMM50 ZNF668 MAGI3 GCA PTPRD ENSG00000234680 MGST2 RFX6 MIR4291 MCAT DPY30
LPIN1 CFAP36 RPLP0 AC103724.3 SCARNA2 FLI1 ARMC8 DEPDC1B PGLS ENSG00000279086 DCAF13 RRAGD SLC37A2 UQCRC2 UBE2J2 SPOUT1 RNY4P30 CES3 GSTK1 RNU1-151P NIN RARS2 DBT SC5D GPS1
RN7SL125P LGR4-AS1 ENSG00000260101 MAEA DMAP1 ZNF397 PISD ZGRF1 SNCAIP NORAD ROBO3 COX6CP15 DNAJC14 CELSR1 CHIT1 TAX1BP3 TMEM18 CXorf38 BACC1 ENSG00000236062 ENSG00000215296 AC073842.1 RTRAF ARAP2 ENSG00000218617
ZNF616 RPTOR ATP6V1A RNU2-17P MAPK1 CRYBB2P1 MFAP3 STOM MOV10L1 HDAC9 SLC1A6 GLIPR1L2 ENOSF1 NDUFB9P3 CCHCR1 CRACR2A CLHC1 KLF10 WNK4 POLR3F G2E3-AS1 AP002433.1 DUT-AS1 ZBED3 DNMT1
FAM3B STUM CD244 MANSC1 ZSCAN5A POLR1F TIMM21 ENSG00000263020 TMEM182 ZNF433 FN1 RPL18A LYPD5 APPBP2 FAM13A DRG2 PNPT1 ACTL6A CMPK1P2 U2SURP PPM1J AL355297.2 ENSG00000279695 ENSG00000254427 ENSG00000264545
C16orf86 DCAF5 FLVCR1 API5 VSIG10 GPSM2 MAMDC2 AL355490.2 PDCD10 PLA2G6 MCOLN3 ENSG00000229291 ENSG00000250850 SCLT1 DYNLT1 RBM25 RTF1 MIR3181 UBR2 SAFB2 SYP ALS2CL LINC00613 ENSG00000236612 NFIA-AS2
LOC100421402 BTG2 ARHGAP42 PACSIN2 FAM181B ENSG00000214369 LLGL2 DDX19B RPL31P24 PGBD4 BUD13-DT SFRP1 FZD1 RAPGEF3 TMEM116 AC069120.1 ENSG00000245385 SSBP2 ENSG00000267422 AP003680.1 CORO2A FSD1L LOC124901405 FBXO24 ENSG00000228044
UBAP2L AL138995.1 AP3D1 ENSG00000279886 PRR36 CRIPTO CLEC4OP PDGFRB SEC14L5 ABHD5 ADAMTS10 RASGEF1C ENSG00000272969 ENSG00000280229 SLC37A4 PTPN3 TSPAN4 TAFA2 KIAA1958 CNIH1 KIAA1217 BCAS2 ATP6V1G2-DDX39B ACBD4 C5orf63
SEC23B ABCF2 ENSG00000236751 DNPEP LUZP2 ATL3 AC007686.3 CDIPT MIR3936HG ZNF41 CCDC18 RASIP1 DNAI3 RAP2B SNRNP40 WRAP53 ARHGEF4 GPR37L1 ELL3 MNS1 GET4 HLTF-AS1 B3GALNT2 RNU6-171P SNCA
ARHGAP44-AS1 SH2B2 MAF1 FSTL1 TXNDC9 SLITRK4 HSPA4L LINC01654 RPL21P119 TM9SF3 UPP2 SOCS3 CNTROB ADCY6-DT VAMP1 COQ7 ENSG00000279630 RHOF CFAP418 CDKN2B-AS1 TMEM253 DMKN ATOX1 EDA ABITRAM
TXNRD2 AC009487.1 ENAH TSC22D2 PLXNC1-AS1 CCDC28B ACAT1 CBR1 FUCA2 RAB11FIP3 ENSG00000254816 RNH1 MMEL1-AS1 ULK2 ENSG00000236307 ENSG00000235491 AC022916.1 FGFR2 FDX1 LCMT1 RPS19BP1 OBI1-AS1 TOM1 PDK1 AC069185.1
CWC27 NANS ENSG00000264340 ENSG00000230084 PHF21B RSPH1 AP3S1 ELMO1 AC126118.1 RNU6-411P PLPPR1 BMERB1 TOP2A EPG5 MYO1A ZCCHC4 ZNF571 AC011389.2 EZH1 RB1-DT FH APELA ZNF513 SPINK13 AC063962.1
ZDHHC16 GTF2H1 NDUFAF6 SNX27 GDA GAB2 MORC3 CCDC6 EDEM2 PPP3CA TBCD TMEM25 ACE GRK4 CPT1B CDH12 EIF3F NCOA2 ZBTB4 NT5C2 CFAP251 C15orf40 ENSG00000205622 RN7SL296P MRTFA
ATXN7L3 NOL12 ENSG00000227195 ENSG00000277524 PIGU ERN1 ENSG00000130703 SNORA73B PSD3 CKB ENSG00000229567 TGFBI TBP LINC01336 FADS3 OSBPL10 RFC1 SUZ12 ZNF155 THTPA AQP2 SLC25A6P3 ZNF768 ACTN3 NBR1
NR1D2 ERCC6 KRT7 NIPAL2 SMIM15 LOC105377134 HAAO ZDHHC11 SDF2 CXCL12 COMMD10 PPFIBP2 MLEC OTUD6B-AS1 SLC66A3 SNRPD1 ARHGEF17 FHL1 AC027343.1 TIPE1 INIP NCAPG GNS ENSG00000245330 SYPL1
VCF1 CHTF18 KANK2 ENSG00000151611 WSB1 ATP2B4 DSG2 ENSG00000258402 ITGAE ENSG00000250522 FBXO15 SCAF8 CECR2 ENSG00000237499 AC090115.1 ENSG00000203321 ACOT12 KRT19 AC022145.1 LUC7L RBM19 MIR4795 SLC39A8 LINC02458 TRAJ44
FAM43B AC091045.1 ACAD9 ENSG00000256646 PPP1R12B IGSF5 SERTAD3-AS1 MBD2 SH3RF1 BMP8A LRRIQ1 RNA5SP283 VWA7 G2E3 TRIM33 AP000692.2 EAPP PAXBP1 RPL9P24 ENSG00000271380 NEURL3 LARGE2 KCNAB2 MSI1 AC023449.2
MIR6815 ADGRL1 ANKRD13A ZNF280D TNFRSF10A-DT CD109-AS1 ATG4A BAIAP3 FAM167A NDFIP2 LINC02642 COQ2 MYL12A IFT25 PRDX6 MOCOS CBLN2 KCTD8 LAMA4 TCF7 DUS3L ANKRD34C-AS1 MIR210HG ARSK ENSG00000225193
AC119677.1 BTD ALDH1A1 MIR933 LOC105372253 ENSG00000228036 MME RCN1 CERT1 AXIN1 ACTR5 LOC285638 CISD1 B4GALT7 UBQLN1 CA12 PCGF1 SBDSP1 TSNAX ENSG00000279264 LEF1-AS1 ENSG00000267557 INPP5E CRIPT PMAIP1
CRBN SNAP29 ARPIN LOC100289479 DIO3 RAD54B RNU5D-1 C3orf80 SLC25A4 SMARCE1 NIFK-AS1 HNRNPA3P12 CU104787.1 NME8 AP4E1 GPRC5D-AS1 BDH1 PHGDH ENSG00000260209 STAG3 ZC2HC1C REXO5 SPTLC1 KIAA0319L ADAMTSL3
ZBTB6 CEP120 SYT14 KMT2A ZKSCAN8 MIR100HG AC093627.7 NSMCE1 ZSWIM9 C1orf74 AC007342.1 METTL21AP1 AMPD2 TSTD3 ENSG00000263082 TTLL6 PRR13 IGFL2 ENSG00000256632 SAMHD1 ENSG00000233806 POLI ENSG00000272269 SHPK SH2B1
GTF2H2C TBC1D17 EZH2 POP4 SLA MCTP2 AC055717.2 LLPHP1 AL135908.1 MIR4521 IFTAP MESD LOC105370047 FAM174B A2M-AS1 CCZ1B CDCA7L ABCD1 C19orf53 HABP2 ADH1A ECRG4 AAK1 AC026191.1 ENSG00000261717
ME1 AP000640.1 MIR129-2 UPP2-IT1 ENPP3 GSK3A MAP3K3 RN7SKP132 FRA10AC1 E2F7 SGK2 DMRTA1 ZHX1-C8orf76 TTC27 SYT1 AL008635.1 SNX11 RNF11 WASF3 PPP1R3D FBXO2 AHI1 ABCA7 TMEM17 TPRA1
GNA14 VCAN HCG9 SOCS2-AS1 DSC2 TEX261 TEX26-AS2 LOC730668 NLN ZP3 UNC119B H3-3A ODAD3 FER1L5 RETNLB GREP1 ITGA3 OGFOD3 PROSER1 BMPR1A EGLN1 ZC3H6 ENSG00000243225 RPS26 SAXO6
ENSG00000244560 RBKS GDF9 EBNA1BP2 TBC1D19 ZNF626 LINC01044 RPS18 ELF1 KRTAP10-10 FHAD1 NFKBIZ ENSG00000279701 UNC5A NFS1 ENSG00000259059 AC008735.2 DHX38 SIPA1L1-AS1 KMT5A ATP2A2 SENP5 SEPTIN7P8 ALKBH8 NEK2
IP6K2 YWHAG MTCO3P12 ZNF791 MARCHF6-DT SLC25A12 CBLN3 NDUFS6 DPPA4 ENSG00000272660 PARD6G-AS1 BHLHA15 RPL18 INTS14 PSME3 FIS1 ZNF358 UNC13C ENSG00000251508 PABPC1 TRBV30 SNX24 DUS1L FGF3 CECR3
SYTL4 ENSG00000263917 AC125603.1 C10orf53 CBLB CTTNBP2NL ENSG00000259354 RAB5C LOC100507250 LCOR ENSG00000279689 RNF144B GAN IGF2BP2 MLX AP3B2 CRISPLD2 SNHG21 OPRL1 RNF34 ENSG00000263809 OR6V1 TDRKH PIAS2 ZNF354A
ANKRA2 ENSG00000260729 PATL2 AL512408.1 NCDN PTPRZ1 MCU RBMS1 RELB KLHL2 EXO5 KPTN ENSG00000264488 DIP2A ENSG00000224727 IMMP1L ENSG00000274760 HPGD GRAMD2A SMPD4BP ENSG00000268266 PEX2 TET3 LOC124902888 WDR59
VTI1A FBXO27 NT5C HHAT LOC124901582 ITM2B TLCD4 CNTN4 LOC110467522 ENSG00000249514 FZD2 SEMA3B MYO18A CNTNAP2 SNTB2 HNRNPA1 AC108142.1 SPINK2 ENSG00000276706 CD22 UBL7-DT HIPK1-AS1 MAGEC1 MRTFB AFF3
CCT3 SPATA17 LRRC45 IFT52 ENSG00000232791 AGAP2 ATP6V1G1P2 GHRL LPAR1 THYN1 ENSG00000253603 DLGAP3 RNVU1-6 DHX16 SHKBP1 SMPD4 UBE2K ADCY6 PWWP3A SNAP23 CLIC4 EFEMP2 NAP1L1 ENSG00000248127 ENSG00000203709
AL121578.3 MTMR10 DCBLD2 SHISA5 NEK4 TRMT5 BCL2L12 LINC01126 SLC12A4 CCDC8 RIGI ENSG00000279919 ATP6V0A2 CNTRL SNRPN RNU1-103P ARC MIR125B1 GGA1 ZNF681 SRSF1 OR51Q1 GREB1L CEP57L1 RNU6-1270P
AC068724.1 LYRM1 RBM24 TMEM175 ZNF443 PGAP4 GAS2 FAM53B ELOC SPMIP4 LINC02321 UBXN10-AS1 IL11RA LOC100131080 CHKA ENSG00000233730 SLC30A5 ANKRD11-DT BLCAP G3BP1 BAD APBA1 EPN1 TAGAP-AS1 CLDN15
RHEX FER1L6-AS1 ENSG00000254010 LRRFIP2 LOC124901990 ENSG00000227110 ARPC5L CAPZB NFKBIA TARS2 ZNF574 ABHD8 RAB11FIP5 PDIA6 ZNF783 YPEL5 AC015795.1 TRMT10A SYNE2 RMND5A CAMK2D ENSG00000283635 AC129492.2 AC096920.1 DPYSL2
COL19A1 GRAMD4 AP001107.5 ENSG00000223993 PIGS ZSWIM6 CCAR2 ENSG00000283189 RAF1 PALS1 SMC1A RTN2 MRPL28 CLN8-AS1 LINC01574 TMEM53 CDC45 GRK6 MRPL16 CIMAP3 ENSG00000253477 PACSIN1 EOLA1 SCN7A RNF121
IST1 CHST1 ARSI PMPCB ATXN7L3B MT-ND3 FGF13-AS1 PLCD1 GHRLOS SERPINA6 ENSG00000232121 TICRR WSPAR AC026803.2 OSBPL11 TG ZBTB40 AC005871.1 NHSL3 NCS1 NREP ACSS2 TBL1XR1 FBXL18 LINC01091
AC073050.1 PLCD3 CALCR LINC00410 MIR3162 ENSG00000251535 CLMP EEF1A1P45 DLX2 KCNMB2 RHOBTB2 ZNF622 MIR4522 MSH6 SLC39A7 MYEF2 HSPB1 HMCN1 PPIH ATG3 ENSG00000225063 BCL2L14 SMC6 AC034102.6 DRC9
SETDB1 CGNL1 CEP44 PTPRD-AS1 BAG1 C1orf116 SNX10 ENSG00000231079 FAM20C UPP1 RN7SKP241 PTDSS2 CNOT10 MIR760 ZNF416 BBIP1 AC074011.1 IQSEC1 GHR BRIP1 CDCA3 SNAPC2 AC100871.2 TAOK2 MYPOP
UQCRH ZNF71 FMN1 TTC3 LOC100287148 SLC67A1-AS KCNS2 TUBA1A ADAM10 ENSG00000232354 IREB2 ENSG00000256221 ENSG00000230910 B9D2 AC002456.1 CD164 COX6C LINC03102 CDYL2 ZSWIM7 POR GAS1RR SLC38A4-AS1 RNPS1 ENSG00000268186
AC093249.2 MIR548AG1 RNU4-37P LPIN2 FRZB ENSG00000271938 ALAS1 ST8SIA4 ALKBH6 CD99L2 NCSTNP1 RPL6 FXR2 AC254629.1 RNF20 CCNJ SLC7A11 PLCG1 PRDM2 FOXG1 ENSG00000064489 ENSG00000116957 VPS52 HSF2 ABCA4
TMPOP2 EIF3D CERKL CLCN3P1 EOGT PRPF39-DT ENSG00000258901 TXNIP RANBP2 FGA PTPRG YME1L1 SSTR3 GNA12 RFESD TOPORS TOMM20 TMC1 EXOSC1 BMP4 APOC3 UTP25 RN7SL73P POLRMT SMAD5
OPTN LPAR6 IQCH ZNF324B WWOX FBXO36 UPK1B AATF GSDMD RPAP2 LINC00160 SH3BP5 ATAD2 BPNT2 ZC3H13 VCPKMT TDRP KCNC1 KRT4 CDCA5 PELI3 C2orf76 HMGN2P26 FEZ2 NSDHL
WIPI1 NARF RPL21P122 LPAL2 APC2 SYK COA5 GALNTL6 ERGIC3 MARCKS ENSG00000253711 OLMALINC LIX1L HSD11B1L PRH1 UVRAG PDCD4 SYT4 BATF3 SNX25 ZNF584 PDPR2P LINC02029 GNAO1-DT ENSG00000268230
ASAP2 LINC00957 AC017104.1 NUF2 HEY1 PAX6 RIPK1 PNMT LOC124905040 H2BC20P GPBP1 ENSG00000272869 ARF4 ANKAR HJURP TDH FAM110A NDUFA7 AC023509.3 IFNG-AS1 NR1H3 C11orf58 OSCAR HAPLN4 ROGDI
RTL8A TBCB PSMC1 RABL3 ERH AC005786.2 SMG5 TMEM184C SLC10A7 CAPN15 CAAP1 OR7A5 PHF10 AL590302.1 ENSG00000204060 ENSG00000163602 FLII USP28 POLR1B KIF3A RNU2-36P FCHSD2 PAXIP1 DTYMK STC2
ENSG00000265888 TM7SF2 OR10G2 RNU6-560P KLHL28 PRKRA MYO19 ZSCAN1 NECTIN3 AC023906.3 DLG3 ZNF462 ENSG00000253669 BCYRN1 SRP9 LINC02358 LINC02052 WDR20 AC006150.1 NUTM2A-AS1 LINC01960 ZNF304 SS18L1 STAR HEPH
TZMP1 SLCO1B3 HMGB1 UEVLD PSMG4 CALCOCO2 ANKMY2 ENSG00000231188 VWC2 TMEM218 HMGXB4 AC018730.1 TMEM186 HAND1 CLXN DNAH5 E4F1 CRACD CACNG6 MIR191 MCF2L2 CGB7 AL139412.1 LOC730098 NUDT8
ENSG00000236643 MARCHF11 UGT1A3 STIM1 AVL9 YIF1B INAFM1 SRPRA LILRA5 ZNF85 PANK2 IFRD1 ARL2-SNX15 TRMT2A DGLUCY SRC RNU6-1273P B3GALNT1 RRS1 NMRK2 CSGALNACT1-AS1 FOXP1 PCYT1A RASSF5 CISTR
ENSG00000267340 MAP7-AS1 ENSG00000259725 RARG ENSG00000184012 NISCH MRPS28 MIR200C TRBV7-7 ENSG00000267532 NEFM SPSB3 ENSG00000212555 ADORA2A MARCOL SMIM19 FAM227B UTP18 CLIP2 DYNLRB1 ATG4D GINM1 BTBD3-AS1 PTK2 KCNQ4
HTR7P1 CLIC5 PPP1R12A GRHL2-DT POU4F1 WWC2-AS2 FLNA MAPK8IP3 RPL21P42 PTCD1 PRPF4 LSM11 TOB1-AS1 ZNF772 YBX1P7 DARS1 TP53INP1 GLI1 PCK2 SEMA4C NFE2L3 MIR193A ENSG00000112541 MAN1A1 KLF13
DHRS7B PAX9 AP003059.1 AL731533.1 CPA1 LINC02931 ENSG00000115239 RNA5SP179 AC006058.3 LINC02987 VEZT LAMTOR4 RNU6-7 ENSG00000237945 COQ7-DT KIFC3 GCFC2 TMEM184A ENSG00000279296 ZNF428 AC104961.1 JMJD1C AC025287.2 AP005329.3 IL23R
DAZAP1 SPRING1 RAB3GAP2 AL133419.1 SEMA6A AC010719.1 ENSG00000237137 DUSP28 ENSG00000186854 ENSG00000235020 LAS1L SLC44A5 FRG1BP ARHGAP18 GPBP1L1 ENSG00000228242 LINC00485 SIAH2 RPL7L1 C5orf24 RIMKLA PLBD1-AS1 SCO2 SLC2A2 TGIF2-RAB5IF
TMCO1 SPAST DPF2 TEX55 PNPLA8 UGT2B11 IDH1-AS1 ARID3A RASL11A TMEM134 GJD2 EBF4 AC060234.3 ENSG00000225795 CACNA1E KLF6 ENSG00000223398 ANKMY1 ARHGEF26 ANAPC13 DSE ST8SIA2 CCDC137P1 SLC38A9 GPR37
SLC22A14 ENSG00000234233 MRAS ITPKA BAALC AIDA DESI1 ENSG00000234703 BBS5 ZDBF2 GPS2 TMEM125 AC011333.1 MIR4770 MTCH2 CEP152 ENSG00000245526 FLJ38576 PTX3 NR2F2 CAPRIN1 PRRC2C AK7 KCNA6-AS1 METTL2B
ENSG00000261067 PCDHGC4 ISLR2 SNORD26 EPS8 UTP4 GNL2 OPN3 ASIC1 ZKSCAN5 PREPL REV3L LOC100419700 ZMPSTE24 LOC105372725 FAM117A CLSPN COPB2 KLHL10 COPS7A ANKS1B PPP4R1 ENSG00000243822 ENSG00000281808 B4GALNT1
CRLF1 MGAM SLC35A1 RHOJ LINC00869 ENSG00000279988 NDEL1 CEP20 ARAF H2AC13 PLPP5 ENSG00000261234 ENSG00000233581 ZNF577 SFTA3 ZFYVE28 TEX38 AGO2 NCK1-DT RPAIN ANKRD10 CUL9 TTC28 RPUSD2 CCNC
ENSG00000259577 GNPDA2 GAB3 SLC41A2 PCED1B MTRR RPL35 COL2A1 LINC02043 PAX5 SNX10-AS1 ENSG00000248222 SNHG33 UFM1 PTDSS1 PAF1 MFF MIR9-1HG ZNF689 MTX3 BTNL12P AL022157.1 ZNF503-AS1 TPM1 ENSG00000272297
AL135910.1 GDPD5 DDOST FOXO3 VLDLR RPS17 IGLV3-19 FLYWCH2 MIR563 FMNL3 LRRC42 LINC00964 EHD4 AL590133.1 COL4A2 NTM RSBN1L ZNF621 ZNF319 EPHA2 SF3B5 MDN1 GLRX5 HTR2C CITED2
NMNAT1 LYPD6 NANP BACH2 MEX3C PCDHB1 MLLT11 ENSG00000234699 PNKP PRRG2 NCBP3 AP003550.1 MARCHF3 EDN1 PYCR1 SLC47A1 GRID2IP ZNF697 ST6GAL2 IFITM3 MATN3 VPS36 ZNF354C XPO1 NAA60
GUF1 DPF1 RNU7-194P PDP2 SPECC1L AL353803.4 SEC23IP PRDM1 ENSG00000251604 MST1R ENSG00000257545 HSPD1 ENSG00000228043 USP6NL-AS1 CSNK1D ZNF775 RABGAP1L-DT GPR155 HEATR5A GRM3 TNRC6B LGALS4 WDR11-DT SANBR SDR39U1
ANAPC5 PGGT1B RPL9 ENSG00000256717 NR0B2 BICDL1 PSMD13 RIPOR1 LRATD2 SKP1 NQO2 TTC7A CFL1P1 LOC101927702 MOK ZFHX4-AS1 LCA5L SUCLG1 KLHL32 SIGIRR ENSG00000245694 AC007849.1 MSH5-SAPCD1 LPAR2 ENSG00000264070
INO80C ENSG00000235052 TGFA AL512652.1 LYZL4 RIN3 DNM1L CYB5R2 LINC01431 SACM1L OTOP2 PPP2R3A CTHRC1 HAUS5-DT ENSG00000256276 IRAG1 ZNF699 AC022007.1 CCNE2 ENSG00000274500 SLC46A1 PELATON NPY1R USF1 INTS6L
PCCB ZNF687 GLTC1 RPLP1 ENSG00000271200 WDR6 AIMP1 ITGA10 AK3 ENSG00000260104 RNU6-784P MCM7 USB1 AC092376.2 ENSG00000261884 ARRDC1 MKLN1 ENSG00000235586 ENSG00000266933 AC013546.1 ENSG00000233235 OSMR ZNF429 TBC1D9-AS1 FAM156A
COX4I1 GRIP1 LGALSL HMGA2 GLI2 AL133410.1 TP53BP2 TBC1D8 FRG1HP SCRIB ENSG00000233058 SYNGR2 RTN4RL1 KCMF1 GLI3 CARM1 SYCE1L LRRC37A17P PARP11 IFI6 PROX1 ATXN2 ZNF451 MCMBP ENSG00000242337
PRMT5 KBTBD11-AS1 DAP-DT AC096666.1 PITPNM1 LRRTM4 ADGB AL590787.1 SRCIN1 ALDH3B1 TMCC3 TOX-DT FMO4 AC087392.5 ENSG00000258774 XIAPP1 SLC12A2-DT RPL17-C18orf32 BICRAL CEP76 ENSG00000228721 OBSL1 EIPR1 TNFRSF18 ENSG00000141979
EXT2 TTC19 BIN1 SAG SMIM36 AC078777.1 AC126696.1 CACNB1 PDCL2P2 BRPF1 CPAMD8 AL031705.1 CENPH GAPDHP36 RTF2 PRODHLP IKZF4 ENSG00000004866 SKA2 PTK7 PPP2R2D AL161640.1 GPAM CAPSL LHPP
SMARCA2 ARPC4-TTLL3 ENSG00000240063 UGT2B15 MORF4L2 LYRM9 SMIM30 BUD31 LOC124906145 CCDC92 ENSG00000251131 TRRAP COL5A2 ENSG00000228903 PPP1R35 AC016556.1 ENSG00000236164 LRRC40 ABCC8 POLR1A SPTSSB LOC101927572 ENSG00000217094 ENSG00000229922 ENSG00000251342
RWDD4 AC034229.4 EIF3A SCAANT1 NELFA RPL7AP8 MTCL2 CFAP418-AS1 PARPBP RN7SKP244 ADPGK SNRNP27 LINC01456 KCNC3 CCDC77 ENSG00000283627 ARLNC1 FAM219A INHA ENSG00000228799 LOC105371430 DTNB TFCP2 ENSG00000245768 CALU
ARMC9 GANC SLC11A2 MIR3168 ENSG00000262660 TRIP12 PNN PIP5K1A DBF4B C1QBP RNU6-518P SEMA3A NME2 AC114489.1 PANK1 PDCD2 SMPDL3B PHF20 KIF25 LINC02831 AL138899.1 ABHD2 GABRA2 ENSG00000215452 ENSG00000266086
LOC101927434 USP37 ENSG00000272562 ENSG00000275646 MT-TW TMEM234 RNU6-433P ZNF229 AC012557.2 DACT3-AS1 HECTD1 WDR36 UXT ENSG00000260927 LINC03146 GRN ATP5MC3 ENSG00000223791 ST6GAL1 TBC1D14 ENSG00000276019 AC123595.2 DUSP4 RFT1 TTC9-DT
IGBP1P3 COIL UROS SOX9-AS1 GRSF1 SDC2 PCNT AMBN CDKN2C PLK3 SLC25A28 ENSG00000257252 ARL8B RNF149 LINC01917 LDC1P EIF4E1B POLG2 STAMBP RHOBTB1 LINC01756 C2orf69 ENSG00000248275 HEATR1 ENSG00000229365
CSK SHE ENSG00000271810 MAN2C1 SPTB CDH10 RABEP1 SLC26A11 ATP7B ALDH1B1 GRAMD1A CAPRIN2 COQ9 SUPT3H DQX1 AC007403.1 MPDZ ENSG00000236711 ZDHHC2 AMER2 DCTN1 ODAD2 VTA1 CDKN2D MALRD1
HK1 MGST3 ARL6 AL158834.2 ENSG00000272205 PAX2 RESF1 JADE1 LAMTOR5-AS1 LOC100421775 KCNK1 SYT7 ENSG00000223653 CNEP1R1 COL1A2 MYCBP2 GK2 ARHGEF12 SPTBN4 AC016773.1 HOXA5 HMGN1P6 PITX1 ENSG00000269476 PRR5L
RBM10 TRAC RPS6 RUVBL2 ENSG00000205716 CRK RPL14 SLC25A21 PPM1A NDUFV3 PCNX4 ADAMTSL2 LZTS1 SMC4 LINC02753 AC006146.1 NR1D1 CDYL HMGB2 TRGV9 FBXO21 SUGT1P4-STRA6LP SNORD54 TMPPE ZNF107
CABLES1 SFI1 LUCAT1 CEBPB TMEM33 ENSG00000258627 ALPK2 AC133552.5 MIR4307HG ENSG00000258814 NFIB MAPK10 NFKBIB AC021785.1 GPC1 GABBR2 NEDD4 ENSG00000255966 ENSG00000273004 OSBPL9 CCDC30 CIMIP2C PLXNA2 ZBTB22 ZNHIT3
CFTR-AS1 INO80E ZNF43 TMEM245 RNU6-928P SRP14 TIPARP TTC4 SPINK5 AL356488.2 METTL18 MEA1 AMIGO1 MAN2A1 TMEM30A-DT EIF2B2 ZNF461 VAMP4 LINC01089 MIR759 MIR181A2HG PDCD6 C17orf100 ZNF502 ZNF730
LINC03064 SAAL1 CIB1 TMEM187 SPHK2 ENSG00000233098 ADGRG6 AKR1B1 BX323046.1 RASL11B RPL22 RN7SKP152 MRO AL592164.1 ACP2 VPS4A WLS WIPF2 DOHH AP000781.1 MIR4519 ENSG00000240524 C10orf90 THAP3 ENSG00000224333
SLC35B2 IRF2-DT ZFHX3 ADIG AC004870.4 IL4R ENSG00000235214 MAST3 CLDN14-AS1 MTCP1 TRDD3 C9orf163 ITFG2-AS1 NFYC CADPS2 SLC12A5-AS1 SEC61G SLC25A35 COL11A1 TENT2 TSPAN2 AP005432.2 PATZ1 GALNT1 ENSG00000273701
SHCBP1 ENSG00000249927 BRCA2 COL4A3 LINC01409 ENSG00000268744 CDH6 CYP51A1 EYA1 LRIG1 AC004471.1 WDFY2 PSMD3 VSIG1 RNF128 ZNF326 MIR6081 CSPP1 ZNF808 KIAA2012 FIRRE MINDY2 RGS7 PLEKHG5 NAIF1
SCDAL ARMC1 AP001437.1 LINC01124 CBLIF RSL24D1 PRPF19 ENSG00000232342 PRKAR1A ENSG00000268643 SQOR LINC02097 HSPE1 RSU1 RN7SL280P AC124276.1 DUS2 COPG1 TLX2 LZTR1 APOOL ARRDC3-AS1 DDX23 AC027117.1 TFIP11-DT
BMS1 LOC105378066 TERF2 COXFA4L2 ENSG00000273184 INTS9 MED26 STAT4-AS1 PIERCE2 ENSG00000185168 ATF2 HEATR5A-DT AL354893.2 ONECUT1 THBD ENSG00000259235 SAR1B PBX2 TALDO1 LOC102723838 AP4S1 EFHD1 CRIP1 LINC02863 ATP13A5
CCNB2P1 LOC124907880 RNVU1-31 SPCS3-AS1 SLC39A10 MIR634 AC006511.4 WNT2B STX16-NPEPL1 TNFAIP8 TUSC2 CRY2 SEPTIN7 TMEM126B CALML6 JKAMP MRPS9 SH2D3C SNCB SELENOI NECAB3 NDST3 AL391069.3 CPSF4L ZNF354B
CATSPERE RBM15 TMPRSS6 ENSG00000276680 HCG27 AP3M2 MTF1 ADAM19 ARPC1B H4C5 ENSG00000250645 EMC10 ENSG00000279137 AL157371.1 ANXA7 ZC3H7A AC105390.1 H3C6 PCSK4 ASIC4 U2SURP-AS1 C1orf122 CHCHD7 TIMM9 PANX2
H2BC15 CENPF HEXIM2-AS2 HSPA1L RNF26 RNF139 FAM3A COX7A1 AL109811.4 KIAA0232 RNF181 ENSG00000274934 GPC5-AS1 ENSG00000281126 AC090617.2 GNB3 LAMTOR3 COSMOC PGBD1 KIF18B LINC01350 SERPINA11 ZNF467 ENSG00000278905 ENSG00000251458
ZNF8-DT UBR7 ZNF823 PMFBP1 MC5R ENSG00000280217 ZNF395 ITGB1 RHOT2 ZNHIT1 RN7SL736P COL16A1 CEP104 ENSG00000227038 LINC02356 CFAP20 MIR7150 ZNF609 ENSG00000260219 TFB2M NUDT4 GIMAP8 THAP4 TOB2 RAD54L
ENSG00000213104 ENSG00000274259 CCN1 FBXL19 C1orf210 ENSG00000236797 GTF3C6 EGOT UAP1 PGAM1P3 SH3BP4 MUC4 LINC02875 WASHC4 IGLV9-49 AC073314.1 TGFB2 ZNF302 LILRA4 RDH10 LINC00652 AC019193.3 DHRS7 TRHDE WDR89
GABARAPL2 FBXL7 NBN RNU6-304P EIF3K HSD17B11 ZCWPW2 ENSG00000258529 DKK2 ZNF579 TMEM191B STOML1 STXBP5 AC004908.2 ACYP1 WAPL RNF170 SAMD5 ENSG00000249262 CEP85 SNORD74B CXCL6 JPT1 EEF1D ENSG00000237212
CSNK2B TRBV8-1 ENSG00000258790 ENSG00000214439 DAG1 AK4 ENSG00000280264 SUGT1P4-STRA6LP-CCDC180 FUZ TNNC2 ARPC1BP1 NCAPD2P1 ZNF383 MRPS18B SPRED1 AC079313.2 ZNF530 ELP6 CCND2-AS1 ENSG00000279653 AL162430.2 LINC00886 ECH1 CMTM3 POLM
ENSG00000279809 NRAD1 RBFOX2 IQGAP2 CRTAM PYGM CALM3 CTSB AC242988.1 ABHD12B GALM CYP4V2 NTF4 ENSG00000182000 CEP83 SLC35C1 GDPD1 TRERF1 DPP10 PROM1 SLC19A1 TM4SF4 ENSG00000168852 OXSM LOC124904434
DOCK9 YJU2 CHST2 KRTAP13-5P MIR4472-1 CIBAR1-DT EIF4G1 DBNL CHGA GALE ATRNL1 PTGS2 FRMPD4 KCNK12 KRT77 ENSG00000214559 LINC01445 SP5 SLC66A1 ASAH2B TAF2 GYG1 VAC14 RBP1 AL391097.1
ITGB8-AS1 SREBF1 CNTD1 RAET1G KBTBD6 DUSP23 COQ10B ETV1 NFXL1 FRK TJAP1 ENSG00000245322 RASSF4 CTNNAL1 ZNF143 AC022364.1 OR6M1 ZFPL1 NSMCE3 BCLAF1 AC015802.5 HORMAD2 SPEF1 PRELID2 RNU5E-6P
ROR1 SSU72 DENND1B RRAGC-DT ENSG00000224418 TRBV6-7 MIR4470 NGLY1 H2BC8 GTF2A2 NADK STAP1 ENSG00000230555 RBMS3 AC010319.3 LOC124903667 XIAP TFPI2 TBX18-AS1 LINC02733 NHLRC4 NCALD CNOT6 SMG8 ENSG00000267750
TFF2 RPL8 MRPS25 ENSG00000272772 QRICH1 WDR62 RAPGEF6 HES4 PKD1P6 ENSG00000176654 JTB-DT ENSG00000279901 PTS ZNF473 ENSG00000249727 SNX4 TPRG1 ZNF511 ZNF267 GPATCH2L SPOP CLPP SNORD58B FTSJ3 SLC25A14
ENSG00000283143 TNRC18 NCEH1 ZNF30 RCC2 PEX14 WWP2 GCLM ALOX5 DOK4 SUPT16H MIR6833 MRPL21 SKOR1-AS1 PIK3CB ELAVL4-AS1 ZNF341-AS1 TPI1 SORBS2 FKBP6 PGAP6 SSR3 CTU2 NAV2-AS4 MIS18A
SPOCK2 IFI27L2 ZSCAN12 USP6NL FP565171.1 SLC2A4 NUDCD2 AC108482.1 SLC26A6 TMEM200A PDS5B AL356441.1 KCNJ2-AS1 HRK RCHY1 EIF2AK3 AL133304.1 HTRA3 MIR7974 TNFRSF11A KDM7A ENSG00000283138 PDLIM7 ZNF586 LRRC37A5P
LINC02018 NEU1 RNA5SP142 FAM171A2 ARB2A AC048387.1 GALNT7-DT CLDN4 THAP2 EPB41L4A-DT LIN28B-AS1 PDAP1 UBASH3B SOCS3-DT DNAJC25-GNG10 ENSG00000279767 ZNF442 GNB4 TMA16 ACADM RSBN1 FGF23 EDEM3 UBE2C CCDC146
AC087289.2 TTLL7 TUBGCP3 ADM DEPDC1 ATF7IP2 ANO2 ENSG00000247317 CIMIP5 MUTYH RPL26P26 BBS1 HMGN1P32 ORC4 TPX2 TTF2 UTP14A CARHSP1 PPIL6 ABCB6 ENSG00000275038 ZCCHC10 EIF6 AC005332.4 HMG20A
MED31 N4BP2L1 AL365295.1 UBE2Q2P1 CA9 AL031665.2 EEIG2 VWA3B ZDHHC24 ENSG00000248408 PXN MGRN1 PTBP2 TCOF1 PCYOX1 PXMP2 SLC25A19 SMYD4 SYCP2L SEC13 CT62 CLIP4 WRNIP1 ENSG00000223473 ATG16L1
ENSG00000271099 SLC7A6OS UGDH-AS1 KL ZNF271P ENSG00000280161 STON1 FUBP1 ARSG LINC02889 UMPS DAP3 FAAP100 ENSG00000278334 LIG1 IGSF11 CREB3L1 PTGES3 AL359182.1 MINDY4 MDGA1 ZGPAT AL450344.3 RGMB SYNJ2BP-COX16
TENT5A DNAI1 NRG2 SMPD2 TFRC SDHAF2 RFK LINC03050 AP000892.1 WNT6 ENSG00000170919 TRAPPC5 MIR124-2 KCNAB3 AC044849.1 AL034548.1 AC013731.1 FES ST20-MTHFS ALG8 ASCC1 MIR3913-1 CDKL2 TMEM221 RNU11
ACOX1 DGKH VPS13B-DT CLDN3 MIR4479 RNU6-1145P TRBV20-1 SRD5A3-AS1 GOLM1 AC073896.4 OXTR CNKSR3 LRRFIP2P1 CHAC2 DENND6B RNF139-DT CIMIP1 MRPL3 PPM1D RBFOX1 LINC02761 TMSB10 MIR4708 LINC01348 ARHGAP19
NBEAL2 ENSG00000257520 DUSP7 PLEKHN1 RFX8 L3HYPDH ZSCAN20 ENSG00000269533 TTC21A TOGARAM1 GOLGA5 ATG101 ENSG00000270316 AP3S2 C10orf67 AC026770.1 ANKRD42-DT ENSG00000223508 APOBEC2 MORF4L1 CEP78 ENSG00000262920 RGS20 FBN2 PDCD7
KIDINS220 SLC5A8 DUSP18 ENSG00000225496 HOXA10 TMEM72 DLG2 ANKZF1 AL121820.2 ENSG00000236616 ENSG00000224093 RPS6KA5 SERTAD1 ENSG00000279742 ENSG00000267475 TAF9 FARSA AC132872.1 HOXA7 USP38 DCSTAMP ZNF850-DT PLOD3 IL10RB ZNF230
SRSF12 RND2 SGMS2 RPS6KA3 DCTN4 ENSG00000243024 CCDC167 RIDA ENSG00000257808 ENSG00000258017 AL355526.1 ARMH4 PPHLN1 HPSE ENSG00000271071 ENSG00000253874 ZMAT3 DIAPH1 ENSG00000260007 ARHGAP24 SCAPER SNAP25-AS1 AK5 ZMIZ1-AS1 GTF3C2
PRKD3-DT SRRM3 PRPSAP2 ENSG00000270778 MZT2B LINC01696 TMEM250 EEF1A1P25 CDC40 CROCC ENSG00000279221 CPS1 C7orf57 PDXP-DT MOCS2-DT AL135902.2 CYP2U1 LOC107986277 ENSG00000235083 H2AC4 PSMA7 TLX1 DIP2B SRI CDHR1
ZNF770 LEFTY1 MIR448 ANO10 KCNH7 ENSG00000237074 ADGRA2 RNA5SP155 ARK2N BOLA3-DT ENSG00000282988 UVSSA GATA4 FBXO45 GPR153 HADHA TMEM41A DAB1 ENSG00000252211 SLBP ADGRE2 ZFP90 AL392083.1 KCNIP2-AS1 UBXN6
GET3 KASH5

Factor: PDX1 (pancreatic and duodenal homeobox 1)
